Heavy Metal Toxicity
Homo sapiens, Harmonizome dataset CTD Gene-Disease Associations

Link: http://ctdbase.org/detail.go?type=disease&acc=MESH:C535854
Set type: disease
Association: gene-disease associations by manual literature curation
Measurement: association by literature curation

Genes (193):
KDM3B, CAT, GSR, APP, HMOX1, CASP3, NOS2, ZFP36, ALAD, HSPA1A, TP53, TNF, GSTM3, SOD1, CXCL2, CCL2, IL1B, ICAM1, SLC11A2, DUSP1, BAX, IGF1, DDIT3, PIK3R1, ADM,
IFNG, BCL2, CASP9, CDKN1A, IKBKB, PTX3, MAPK3, GADD45A, NFE2L2, NR4A1, MT2A, LTF, RAD18, HIF1A, CD36, MPO, TFRC, SOD2, GSTA1, LOX, CHST1, PTGS2, TXNRD1, GAS1, GPX2,
FOS, GADD45B, FTH1, CXCL8, GPX1, ANXA1, IL10, MAPK1, IL6, MAOA, CXCL1, CYP2E1, SCD5, SNCA, HSPA1L, SLPI, LCN2, TF, CD44, ALB, CASP8, CHST6, HSPA5, SYT7, NQO1,
VCAM1, NFKBIA, RELB, SPHK1, FAS, JUN, HAMP, ATP7B, BHMT, ACO1, KIT, HSPA8, PTH, NFIL3, HADH, GAPDH, CDC42, PON1, G6PD, MAP3K5, ACO2, CLU, IL4, PTPN22, ACHE,
CRYAA, TNFRSF1B, FTL, B2M, ARG2, PRDX6, RBM25, CCNE1, SERPINB8, CCNA2, PDIA3, CTH, GCLM, HJURP, PRNP, CSF2, UBE2D2, EHMT2, DTYMK, RSRP1, CALR, HSPH1, FGF1, PPBP, S100A8,
CCL5, STEAP4, HSPD1, DUSP6, SLC7A11, MT-CO2, IER3, DMBT1, DNMT1, SPP1, SRXN1, MMP9, BOK, GBE1, HSPA1B, HSP90B1, RACK1, CRYAB, BACH1, RBM3, E2F1, CYP1A1, SP1, ITGB5, CD14,
KRT5, SULF2, UCP2, FABP4, GSTM1, RSAD2, CYP26B1, MALAT1, SQSTM1, GEM, VEGFA, NLRC4, HSP90AA1, INHBB, PNP, GCLC, CCND1, SERPINE1, TPX2, CP, TACC3, CDC14A, MGST2, H1-2, EGR1,
F2, ATP7A, IL1A, LRP1, ECHS1, PPIA, RAF1, SPIB, ATP2B1, EDN1, ECI1, CCL4, EXO1, POU5F1, CANX, SLC2A5, MEF2C, SRC
